Organism: Mus musculus
Source: Enrichr library MGI Mammalian Phenotype 2017
Set type: genes associated with a phenotype

Genes (20):
Atp8a2, Bbs1, Bbs2, C2ORF71, Cfh, Clcn2, Clcn3, Cngb3, Rho, Fam161a, Lca5, Lztfl1, Mfsd2a, Opn1sw, Pde6g, Prph2, Rom1, Rp1, Rpe65, Rp2

Gene set: MP:0008586 disorganized photoreceptor outer segment
